Organism: Homo sapiens
Source: Harmonizome dataset GDSC Cell Line Gene Expression Profiles
Set type: cell line
Association: gene-cell line associations by differential expression of gene across cell lines
Measurement: gene expression by microarray

High expression (309):
TAT, NHERF1, HTT, CYB561, AP2B1, FKBP4, APRT, EPN3, ANKRD40, TFPT, SYNGR2, GGT1, SMARCD2, DALRD3, NUBP2, SLC25A1, GREB1, MEPE, ETNK2, ALDH3B2, BRINP2, ALOX15B, CLTC, TSEN34, TMEM94,
PATZ1, TEX2, ERI2, GSTA3, GGTLC1, PTOV1, U2AF2, NME3, DNASE1, TFAP2B, CUEDC1, ROGDI, EXOC7, TRIM37, USP5, PNMT, SPDEF, TRH, ATP6V0D1, TFF3, TACO1, CERS6, TCN1, CLN3, IFT27,
H2AJ, PIGQ, GUK1, H3-3B, LLGL2, USP7, TSKU, DHRS2, DCXR, TEAD3, STUB1, GOSR1, MVK, MRPS34, ATP6AP1, AMBP, ATP6V0C, ESR1, ACOX1, COMT, PAQR4, MAPK13, FMOD, ATP6V1B1, LASP1,
DPP3, TMED2, FBXO21, MSRB1, SCAND1, STRADA, MIPEP, CACNG4, BPTF, ELOB, MPHOSPH6, ADRM1, BRAF, HDAC11, DCAF11, MXRA8, CTBP2, TPBG, FASN, UBE2O, SCGB1D2, E4F1, SHANK2, MLST8, TRIM26,
GTF3C1, TMCC1, TIMM17B, CNTNAP2, CDK12, DUSP13B, SLC2A4RG, UBE2K, DDX5, MYBPC1, GSE1, BCAM, HSD17B10, TANC2, SNF8, SCGB2A2, UBE2Z, NDUFA3, METRN, DBNDD1, PSMC5, THUMPD1, CALML5, HELZ, FAIM2,
NOL3, MAGEA8, ABAT, SPOP, FAM234B, SUMO4, AKT1, PCOTH, CCDC47, NAT9, G6PD, PRLR, ELAPOR1, VAC14, TOB1, TH, RABEP2, DNAJA3, UBFD1, FTSJ3, TBL1X, NUTF2, FGFR4, XBP1, ALDH4A1,
TFF1, CDR2L, PRODH, EMP2, SACK1E, FBP1, HEY2, CAP2, ST6GALNAC2, MCCC2, GALNT7, RGL2, NME4, MRTFB, MRPL58, NINJ1, PSMB3, IDE, PDSS2, CERS4, AKR7A2, CCNF, CTTN, EFS, OSBPL2,
FOXO3, EPS8L1, PEBP1, XYLT2, OTUB1, VCP, ATP1A2, H3C10, HAGH, BCAP31, UBAP2, BIRC5, PRR15L, CYP2B7P, LMX1B, DHX40, ALAS2, SERPINA6, MSX2, HMGCS2, NXPH3, ABCB6, ATP5ME, MAPK3, GRB2,
GFRA1, TUG1, PDK2, PGAP3, POLDIP2, ATP6V1G1, PADI2, IL19, SERF2, MLYCD, PCSK1N, COPS7A, LRRC59, SF3B3, ZNF652, TGIF2, RPN2, BRCC3, RAB1B, OTOR, ERBB2, DNPEP, ZNF205, VAV3, CD164,
ARHGDIG, IDH2, HILPDA, DIABLO, CNOT3, ESRP2, CLDN9, UBA1, CAMP, ELMO3, MLF2, RAB36, THOC6, CAPN9, RANBP10, TESK1, FLOT2, GINS2, LARGE1, STARD3, SUPT4H1, ZMYND8, ABCC6, HSPBP1, KAT7,
MFAP3L, PTPA, TMBIM6, MRPS7, UGT2B15, IRX5, HOXC11, SHARPIN, PKMYT1, WWC3, OSGIN1, SERPINF2, MAP3K3, H2BC8, GPRC5C, ZNF747, CANT1, ACTR6, ARAF, PHB1, UTP18, KATNIP, LRRC23, H1-10, PSMA7,
PPP2R1A, LPAR2, ABCA12, KAT8, E2F4, F7, SCD, B4GALNT1, CDK16, AR, IDH3G, HMG20B, COX6A1, SLC35A2, H3C8, PLK1, TMEM121, TGFB3, MRPL49, CHIA, CRIP2, HPX, RNF40, PMCH, ADM2,
CRLF1, ELF5, KCTD2, H3C4, TM9SF3, ATP7B, RYBP, CASK, MSMB

Low expression (222):
ESR2, TOE1, GET1, LAX1, MTREX, TAF1, SNUPN, HMBOX1, ZNHIT3, GATAD1, EIF3M, TRDMT1, ANKH, HMGN4, BACH1, PSAT1, RANBP6, NOL9, EIF1, TRIP6, HSPBAP1, STK4, ZKSCAN5, NUP98, RIC8A,
FER, KIFAP3, CEPT1, BTN2A1, MINDY2, BECN1, UBE3A, ACBD4, NPFF, PTPRB, SRI, TPP1, DNAJC24, RAD17, PIGB, TADA2A, HAS2, MTOR, TGM4, PIGC, DTWD1, DYRK3, TESPA1, SLC39A14, AGPAT5,
GGNBP2, CERK, TNFAIP6, APBB3, KCTD9, PICALM, PPP2CB, DNM3, KLHL12, CA1, GATM, TGFB1I1, MGC12488, CCNH, PROCR, CARS1, PDE5A, CDK7, CDC37L1, RBMX2, GSTP1, PVR, RPS13, PSME3, MPP1,
CPB2, POLR3C, NIPA2, FSHB, XRCC4, UTP6, TRAF3, SEC23A, MTMR2, AGPS, GART, IL16, RRP8, HERC1, NUP160, ANAPC1, UTP14A, STEAP3, CSTF2, TCERG1, MAT2B, PMM1, RFX2, P2RY14, FUS,
PPWD1, SNAP25, PORCN, LHX3, SH2B3, ARHGEF2, ENTPD4, RBM7, SLC8A1, RPLP2, OLAH, WARS2, ACSL4, KLHL20, AATF, CFB, SMC6, UBE2D2, TRIT1, MAK16, ABCG4, ELP3, OSGEPL1, EEF1E1, CASP5,
SSBP1, BIN3, SMURF1, LIM2, PYGL, HPRT1, IARS1, CCPG1, KRT10, LOC642236, HBEGF, ANP32E, UPK3B, CGRRF1, SLC25A37, SLC16A1, TTR, GOLGA8B, PIK3C3, CNIH1, SEC22A, TCP11L1, GTF2B, RAB27A, LRRC42,
GTF2E2, MRPL44, GAL, MDM2, FLCN, PLAG1, WIPF2, IL33R, REXO2, LSM8, TPST1, BTD, TSPAN6, APC, SIRT3, ZNF180, FTSJ1, TSGA10, TLE4, SEM1, SARS1, EHBP1, CHAC1, KYAT1, IFI16,
MAP3K14, MEF2C, EDNRA, UBE2Q1, XPO7, MED31, CLP1, SETD4, PLPP1, THG1L, SIGLEC1, CLDND1, LOC284244, STEAP1, KAT2A, ITGA7, NSA2, PROM1, SLC35A5, RNF146, RNASE1, LRRFIP2, TAF1D, EIF3F, POLR2J2,
ADGRE5, TRIM21, POLR3F, RPS3, OPTN, PIKFYVE, CBR1, VAMP4, POGK, PMPCB, RPS27A, NME7, PIPOX, ZIM2, GIT2, RINT1, FHIP2B, CASC3, OGT, MRPS15, AK2, EXOG

Set: MDA-MB-361
